Transcription factor: RHOXF2 (Rhox homeobox family member 2)
Species: Homo sapiens
Database: ChEA3 tissue library, innate immunity
Content: genes co-expressed with the factor in samples of this tissue

Co-expressed genes (300):
RP3-393P12.1, CCDC141, ZNF587P1, NIPSNAP3B, FMO9P, SOWAHD, SNX31, AC063976.7, TMEM210, RP13-93L13.2, CD79B, CPB1, MIA2, CELA3B, RP11-1109M24.14, LMNTD1, PPP1R2P1, FRMPD3, PSORS1C1, SHC1P2, RAD9B, AC107081.1, ATP5MGP3, RP5-828K20.1, ADAM6,
MTCO2P33, ELOCP28, ELOCP20, RP11-1360M22.2, RP11-810K23.6, RP1-207H1.2, AC104978.1, DYNC1I1, RP11-93O14.1, RAD1P2, SAMD11P1, RPL21P106, ENPP7P6, TNPO1P2, TNPO1P3, ZNF962P, RP11-295B17.6, TCEA1P4, ILDR1, ZNF488, RP11-58K22.2, RP4-535B20.2, DAOA, RP11-950K24.2, RPS26P47,
LMAN1L, ZNF355P, CNTNAP3, CBLN4, IL3, RP11-216N14.7, RP11-3D23.1, POU5F2, HMCN2, RP11-369K16.1, DNAH8, RP11-468E2.6, RP11-673D15.7, TRAF6P1, IGKV4-1, UBA52P5, GLT8D2, USP17L7, KLHL31, RP11-645C24.6, CTD-2036J7.1, ACTG1P22, RP11-793H4.1, RP11-60E8.3, AC002519.6,
DEFB135, RP11-98D18.7, USP17L23, EVX2, H1-9P, RP11-147L13.7, HMGB1P9, AC002075.4, RPL7AP2, AL049794.1, RPEP4, ZNF807P, MLYCD, AC098831.4, AC005776.1, MT1P3, RP11-1212A22.7, AC074338.4, CTD-3233P19.8, BLK, RPEL1, CENPCP1, SUSD5, AP002884.2, SEL1L2,
RP11-67P15.1, RPS4XP9, RP11-763B22.7, OACYLP, ZNF683, SHISA8, CD19, RP11-342M3.2, RP11-539G18.1, ZFP37, IGHJ2, SGCA, GINS3, RP11-190C22.1, PFN1P3, CTD-3145H4.1, RP11-643G16.4, PCDHGA7, RP11-193H5.8, RPL18AP15, DHFR2, RP3-370M22.8, BRI3BPP1, RP11-420K14.6, RP11-111F5.2,
GRM7, IFNWP2, EIF3LP2, RPS7P7, IGHV3-53, AC108938.5, AC098614.2, RP11-391L3.5, PVRIG, HSFY1, JMJD7-PLA2G4B, RPL23AP3, GAPDHP42, SCML4, TACR1, RP3-399J4.4, RP11-123C21.2, ITPRID1, P2RX5, PIN4P1, BMS1P16, RP11-894J14.5, RPL12P29, MUC15, MESP1,
PTCD2, SSPN, MYO5C, PEX11B, ZNF662, ZNF813, RPS11P7, SDR16C6P, GPR18, ABCB11, PLGLB2, SLC4A9, AKR1B10P2, RP11-6L6.2, FANCC, ULK4P2, UNGP1, UGT2B7, CCNP, TNPO1P1, HTR3B, TEX35, CCT8P1, NTAN1P2, CGA,
ZNF75D, UGT1A7, SLAMF6, CTC-421K24.1, DUX4L37, RP11-355O1.7, RP11-313J2.1, POU5F1B, IGHG1, CHMP4C, TRIM60P18, SELE, H4C16, RPL21P39, RPL23AP2, TEKT3, PALS2, CTSLP2, ZBTB8OSP2, GRAP2, ANKRD62, C20orf144, RPS10P14, UVSSA, IGHV4-34,
RPL21P7, RP11-365F18.3, TMSB10P1, RPS16P5, FBXL4, RPS18P9, METTL21EP, KATNB1, DYNAP, RPL5P3, NPC1L1, CH17-296N19.1, RP11-311P8.2, SLC35C1, DAAM2, NPM1P34, SPAAR, RSPH14, RP11-44M6.3, IGHD, RP11-382D8.5, PRKXP1, USP17L2, GOLGA2P11, RGSL1,
NUAK2, RP11-219A15.1, TRIM60, CCDC73, SLC35F4, AP4B1, INSC, SLC25A26, C1orf210, AC019109.1, ABCD2, FOXI3, TMEM154, EEF1DP2, MORC2, PABPC1P3, MEIKIN, RSPH10B2, CROCCP2, FCRLA, TSSK3, ZNF454, RSPH10B, DUX4L50, PON1,
CENPC, RP11-687F6.4, ZNF20, ABHD12B, FAM163A, USP26, ESYT3, NTN5, RPL7AP30, DMGDH, RP11-386I23.1, TLR10, MKRN2OS, EIF5AP2, ST6GAL1, RPL21P33, PNLIPP1, RHOXF2B, RP11-318G8.2, ELMOD3, RERG, IGHV1-24, PODNL1, RP11-244E17.1, C11orf65,
IGKC, NAIF1, FGF22, AP1G2, AC009487.6, BEND2, HNRNPCP4, FAR2P1, C4orf17, RP11-567M21.3, TRMT13, EDRF1, RPL23AP37, ERMARD, RP11-466F5.6, LPAL2, TNFRSF13C, RPL9P7, C6orf163, RPL21P122, LURAP1, SMARCAL1, TSSK2, RP11-692N5.2, TPTE2P2
